# glucose intolerance

Organism: Homo sapiens
Source: Rat Genome Database disease ontology annotations
Evidence codes: EXP inferred from experiment; IAGP association of genotype and phenotype; IDA direct assay; IEP expression pattern; ISO sequence orthology

A pathological state in which BLOOD GLUCOSE level is less than approximately 140 mg/100 ml of PLASMA at fasting, and above approximately 200 mg/100 ml plasma at 30-, 60-, or 90-minute during a GLUCOSE TOLERANCE TEST. This condition is seen frequently in DIABETES MELLITUS, but also occurs with other diseases and MALNUTRITION.

Genes annotated directly (66):
- ADIPOR2 (adiponectin receptor 2): treatment, ISO PMID:23797890
- AGT (angiotensinogen): EXP from CTD PMID:26704350
- AGTR1 (angiotensin II receptor type 1): ISO from CTD PMID:11564974
- AHR (aryl hydrocarbon receptor): EXP from CTD PMID:31306034
- APOC3 (apolipoprotein C3): IAGP PMID:11959336
- ASIP (agouti signaling protein): ISO from CTD PMID:25620042
- CCL5 (C-C motif chemokine ligand 5): IEP PMID:16306328
- CD36 (CD36 molecule (CD36 blood group)): EXP from CTD PMID:14640889
- CNR1 (cannabinoid receptor 1): EXP from CTD PMID:26563389
- COQ2 (coenzyme Q2, polyprenyltransferase): ISO PMID:26296322
- CUBN (cubilin): IAGP from ClinVar
- CYP1B1 (cytochrome P450 family 1 subfamily B member 1): EXP from CTD PMID:27036855
- DUSP1 (dual specificity phosphatase 1): resistance, ISO PMID:16814733
- ECH1 (enoyl-CoA hydratase 1): treatment, ISO PMID:31961704
- FRK (fyn related Src family tyrosine kinase): EXP from CTD PMID:17179392
- GIPR (gastric inhibitory polypeptide receptor): ISO PMID:10611300
- GLP1R (glucagon like peptide 1 receptor): susceptibility, ISO PMID:8898756
- GPX4 (glutathione peroxidase 4): EXP from CTD PMID:26042203
- HLA-DQA1 (major histocompatibility complex, class II, DQ alpha 1): susceptibility, IAGP PMID:15602651
- HNF1A (HNF1 homeobox A): susceptibility, IAGP PMID:15277395
- HNF4A (hepatocyte nuclear factor 4 alpha): IAGP from ClinVar PMID:24097065
- HSPD1 (heat shock protein family D (Hsp60) member 1): disease progression, IDA PMID:11591125
- IGF1R (insulin like growth factor 1 receptor): IAGP from ClinVar
- IKBKB (inhibitor of nuclear factor kappa B kinase subunit beta): EXP from CTD PMID:31095431
- IL7 (interleukin 7): EXP from CTD PMID:20376352
- INS (insulin): EXP from CTD PMID:21779873
- INSR (insulin receptor): EXP from CTD PMID:10949030; ISO PMID:10949030
- JAK2 (Janus kinase 2): treatment, ISO PMID:23223021
- LAMTOR5 (late endosomal/lysosomal adaptor, MAPK and MTOR activator 5): EXP from CTD PMID:29259128
- LEP (leptin): EXP from CTD PMID:21315688; ISO PMID:22948215
- LEPR (leptin receptor): EXP from CTD PMID:19452630; ISO PMID:26537785; ISO PMID:27465994
- METRNL (meteorin like, glial cell differentiation regulator): EXP from CTD PMID:30213948
- MIR125A (microRNA 125a): ISO PMID:31988048
- MIR34A (microRNA 34a): EXP from CTD PMID:23834033
- MT-ATP6 (mitochondrially encoded ATP synthase 6): EXP from CTD PMID:18273840
- MT-TL1 (mitochondrially encoded tRNA leucine 1 (UUA/G)): IAGP from ClinVar PMID:10799437
- NEIL1 (nei like DNA glycosylase 1): EXP from CTD PMID:21285402
- NEUROD1 (neuronal differentiation 1): susceptibility, IAGP PMID:15277395
- NEUROG3 (neurogenin 3): susceptibility, IAGP PMID:15277395
- NFE2L2 (NFE2 like bZIP transcription factor 2): EXP from CTD PMID:33933676
- NONO (non-POU domain containing octamer binding): EXP from CTD PMID:29358041
- NR1H4 (nuclear receptor subfamily 1 group H member 4): EXP from CTD PMID:37888683
- NR5A2 (nuclear receptor subfamily 5 group A member 2): EXP from CTD PMID:29515023
- NUS1 (NUS1 dehydrodolichyl diphosphate synthase subunit): EXP from CTD PMID:33812996
- PAX6 (paired box 6): IAGP PMID:19034419
- PCSK1 (proprotein convertase subtilisin/kexin type 1): ISO PMID:19034419
- PDX1 (pancreatic and duodenal homeobox 1): IAGP from ClinVar PMID:25741868
- PIK3R1 (phosphoinositide-3-kinase regulatory subunit 1): EXP from CTD PMID:33567340
- PLAC8 (placenta associated 8): ISO PMID:26296322
- PLEKHS1 (pleckstrin homology domain containing S1): ISO PMID:27523322
- PON1 (paraoxonase 1): IAGP PMID:11889198
- PPARGC1A (PPARG coactivator 1 alpha): ISO PMID:19158402
- PRDX3 (peroxiredoxin 3): ISO PMID:27523322
- PRDX4 (peroxiredoxin 4): EXP from CTD PMID:20446767
- PRKAA1 (protein kinase AMP-activated catalytic subunit alpha 1): EXP from CTD PMID:19934007
- PRKAA2 (protein kinase AMP-activated catalytic subunit alpha 2): EXP from CTD PMID:19934007; ISO PMID:12511592
- RAPGEF3 (Rap guanine nucleotide exchange factor 3): EXP from CTD PMID:27381457
- RARRES2 (retinoic acid receptor responder 2): EXP from CTD PMID:22355640
- SIRT1 (sirtuin 1): EXP from CTD PMID:21321189
- SLC12A2 (solute carrier family 12 member 2): EXP from CTD PMID:22872759
- SLC27A1 (solute carrier family 27 member 1): ISO PMID:15281014
- SQSTM1 (sequestosome 1): EXP from CTD PMID:33933676
- TLR4 (toll like receptor 4): EXP from CTD PMID:33254826
- TMEM70 (transmembrane protein 70): IAGP from ClinVar PMID:25741868
- WFS1 (wolframin ER transmembrane glycoprotein): treatment, ISO PMID:29976929
- XBP1 (X-box binding protein 1): EXP from CTD PMID:27325692

Identifier: DOID:10603
Synonyms: glucose intolerances; glucose malabsorption; impaired glucose tolerance; impaired glucose tolerances; malabsorption of glucose
Parent terms: is a hyperglycemia
